Organism: Arabidopsis thaliana
Source: Plant Cistrome DAP-seq (O'Malley et al. 2016)
Assay: DAP-seq on native, methylated leaf genomic DNA
Peaks: 2658
Target rule: peak summit from 1,000 bp upstream to 200 bp downstream of the gene start

Genes with a peak near their start (984):
2-Cys Prx B, AAE5, AAP8, ABCB12, ABCB2, ABCB20, ABCG31, ABCG4, ABCG8, ABO5, ACD11, ACDO1, ACR11, ACX2, ADSS, AFH14, AGO2, AGO3, AGT2, AHG2, AK-LYS1, AKN2, ALKBH2, AMT1;1, AMT1;3,
AMT1;4, APC8, ARP6, ARR6, ASA2, ASHR2, AT1G01250, AT1G01453, AT1G01760, AT1G01810, AT1G01870, AT1G02060, AT1G02110, AT1G02370, AT1G02405, AT1G02410, AT1G02540, AT1G02550, AT1G02710, AT1G02960, AT1G03810, AT1G04445, AT1G04778, AT1G04930, AT1G04945,
AT1G05080, AT1G06002, AT1G06380, AT1G07310, AT1G07500, AT1G07820, AT1G08210, AT1G08390, AT1G08710, AT1G09010, AT1G10770, AT1G11220, AT1G11380, AT1G11540, AT1G11630, AT1G11640, AT1G11740, AT1G11930, AT1G11940, AT1G12030, AT1G12500, AT1G13610, AT1G13820, AT1G14205, AT1G14225,
AT1G14345, AT1G14470, AT1G14780, AT1G15165, AT1G15170, AT1G15230, AT1G15240, AT1G15810, AT1G15825, AT1G16650, AT1G16870, AT1G17520, AT1G18270, AT1G18680, AT1G18830, AT1G19020, AT1G19025, AT1G19960, AT1G20290, AT1G20310, AT1G20515, AT1G21326, AT1G21327, AT1G21770, AT1G23300,
AT1G23390, AT1G24310, AT1G24350, AT1G26100, AT1G27135, AT1G27590, AT1G27880, AT1G27990, AT1G28140, AT1G29250, AT1G29760, AT1G30260, AT1G30730, AT1G30800, AT1G33250, AT1G34315, AT1G34580, AT1G36980, AT1G42480, AT1G44224, AT1G44414, AT1G45110, AT1G47497, AT1G47900, AT1G48200,
AT1G48210, AT1G48750, AT1G48950, AT1G51370, AT1G51570, AT1G51580, AT1G51650, AT1G52750, AT1G53080, AT1G53325, AT1G53330, AT1G53780, AT1G53785, AT1G54930, AT1G55880, AT1G55890, AT1G56180, AT1G56540, AT1G57770, AT1G62970, AT1G63980, AT1G64107, AT1G65070, AT1G65080, AT1G65230,
AT1G66820, AT1G67785, AT1G67792, AT1G68200, AT1G68580, AT1G71180, AT1G71280, AT1G71290, AT1G71850, AT1G72270, AT1G72500, AT1G72530, AT1G72790, AT1G73050, AT1G73110, AT1G73320, AT1G73550, AT1G73560, AT1G73570, AT1G74330, AT1G74929, AT1G75000, AT1G77420, AT1G78265, AT1G78910,
AT1G78990, AT1G78995, AT1G79870, AT1G79915, AT1G80060, AT1G80325, AT1G80831, AT2G01023, AT2G01480, AT2G02061, AT2G02370, AT2G02400, AT2G02410, AT2G03250, AT2G04090, AT2G04100, AT2G04790, AT2G07505, AT2G13422, AT2G13440, AT2G14860, AT2G15630, AT2G16710, AT2G17020, AT2G17030,
AT2G17442, AT2G18900, AT2G19630, AT2G20360, AT2G21290, AT2G21690, AT2G21700, AT2G21780, AT2G22201, AT2G22530, AT2G23100, AT2G23110, AT2G23321, AT2G23390, AT2G24060, AT2G24395, AT2G25570, AT2G25760, AT2G25800, AT2G27290, AT2G28460, AT2G28600, AT2G30320, AT2G30560, AT2G31018,
AT2G31410, AT2G31920, AT2G32415, AT2G32600, AT2G33180, AT2G33550, AT2G33847, AT2G34530, AT2G34740, AT2G34970, AT2G35040, AT2G35050, AT2G35075, AT2G35410, AT2G35430, AT2G35900, AT2G35920, AT2G36026, AT2G36130, AT2G37310, AT2G37320, AT2G38100, AT2G38240, AT2G38330, AT2G39020,
AT2G39280, AT2G40010, AT2G40020, AT2G40450, AT2G40760, AT2G41120, AT2G41130, AT2G41225, AT2G41760, AT2G41810, AT2G41905, AT2G42650, AT2G44130, AT2G44255, AT2G45315, AT2G45460, AT2G46290, AT2G46308, AT2G46900, AT2G46915, AT2G46930, AT2G47360, AT2G47530, AT2G47844, AT2G47850,
AT2G47870, AT2G48080, AT3G01620, AT3G01630, AT3G01705, AT3G01720, AT3G01850, AT3G01860, AT3G02080, AT3G02420, AT3G02430, AT3G02645, AT3G02740, AT3G03341, AT3G03890, AT3G04500, AT3G04650, AT3G05540, AT3G05545, AT3G05570, AT3G05937, AT3G06142, AT3G06320, AT3G06570, AT3G07310,
AT3G07440, AT3G07910, AT3G08530, AT3G08630, AT3G08640, AT3G09060, AT3G09410, AT3G09430, AT3G09585, AT3G09630, AT3G09735, AT3G10030, AT3G10526, AT3G10680, AT3G10986, AT3G11560, AT3G12260, AT3G12502, AT3G13223, AT3G13224, AT3G13500, AT3G13800, AT3G15055, AT3G15780, AT3G16300,
AT3G17720, AT3G18190, AT3G18230, AT3G19520, AT3G19630, AT3G21215, AT3G21755, AT3G22980, AT3G23940, AT3G24040, AT3G24570, AT3G24580, AT3G24600, AT3G24710, AT3G24860, AT3G25580, AT3G25805, AT3G26130, AT3G26147, AT3G26700, AT3G27120, AT3G27330, AT3G27340, AT3G27416, AT3G27420,
AT3G28200, AT3G28330, AT3G28950, AT3G29300, AT3G41761, AT3G41979, AT3G42660, AT3G44140, AT3G44400, AT3G44704, AT3G44830, AT3G44950, AT3G45110, AT3G45770, AT3G45880, AT3G46080, AT3G47890, AT3G48490, AT3G48800, AT3G48810, AT3G49490, AT3G49645, AT3G49820, AT3G50140, AT3G50270,
AT3G50790, AT3G51450, AT3G51560, AT3G51570, AT3G52105, AT3G52260, AT3G52470, AT3G52610, AT3G52765, AT3G52860, AT3G52960, AT3G54470, AT3G54510, AT3G54630, AT3G55600, AT3G55680, AT3G55690, AT3G55720, AT3G56120, AT3G56810, AT3G57210, AT3G57220, AT3G57570, AT3G58110, AT3G58140,
AT3G58440, AT3G58450, AT3G58470, AT3G58480, AT3G58600, AT3G58610, AT3G58660, AT3G58760, AT3G58795, AT3G59068, AT3G59300, AT3G60200, AT3G60410, AT3G60980, AT3G61010, AT3G61560, AT3G61680, AT3G61825, AT3G62200, AT3G62620, AT3G62710, AT3G63400, AT4G01328, AT4G01575, AT4G02370,
AT4G02760, AT4G02820, AT4G02940, AT4G03100, AT4G03460, AT4G03480, AT4G04925, AT4G05090, AT4G07950, AT4G08867, AT4G09649, AT4G10950, AT4G11870, AT4G13500, AT4G13720, AT4G14230, AT4G14820, AT4G14900, AT4G16748, AT4G17540, AT4G17760, AT4G18460, AT4G18465, AT4G19150, AT4G19900,
AT4G20080, AT4G21820, AT4G22350, AT4G23540, AT4G24175, AT4G24840, AT4G25410, AT4G26310, AT4G26542, AT4G27510, AT4G27530, AT4G28020, AT4G29250, AT4G29310, AT4G29700, AT4G31010, AT4G31070, AT4G32785, AT4G33355, AT4G33467, AT4G34265, AT4G34290, AT4G35150, AT4G35725, AT4G35730,
AT4G36750, AT4G37380, AT4G38030, AT4G38040, AT4G38090, AT4G38092, AT4G38552, AT4G38560, AT4G38670, AT4G39240, AT4G39700, AT4G39795, AT4G39930, AT5G01670, AT5G01881, AT5G01910, AT5G02815, AT5G02960, AT5G03660, AT5G04000, AT5G04160, AT5G05370, AT5G05550, AT5G06280, AT5G06750,
AT5G06755, AT5G07135, AT5G07140, AT5G07650, AT5G08720, AT5G09560, AT5G09655, AT5G10060, AT5G10130, AT5G10340, AT5G10700, AT5G10710, AT5G11230, AT5G11310, AT5G11840, AT5G11980, AT5G14011, AT5G14105, AT5G14440, AT5G14450, AT5G14720, AT5G15060, AT5G15070, AT5G16235, AT5G16285,
AT5G16286, AT5G16340, AT5G16375, AT5G16860, AT5G17070, AT5G17560, AT5G17630, AT5G17660, AT5G17670, AT5G18180, AT5G18210, AT5G19050, AT5G19110, AT5G19370, AT5G19570, AT5G19900, AT5G19930, AT5G19940, AT5G20580, AT5G20740, AT5G20890, AT5G21020, AT5G21970, AT5G22140, AT5G22150,
AT5G22340, AT5G22870, AT5G23920, AT5G24000, AT5G24155, AT5G24500, AT5G24570, AT5G25070, AT5G25080, AT5G25800, AT5G26330, AT5G26680, AT5G27370, AT5G27970, AT5G27990, AT5G37667, AT5G38197, AT5G38212, AT5G38370, AT5G38720, AT5G38730, AT5G38980, AT5G38990, AT5G39020, AT5G40645,
AT5G41940, AT5G43245, AT5G43960, AT5G44450, AT5G44540, AT5G44760, AT5G45200, AT5G45700, AT5G46380, AT5G46390, AT5G46730, AT5G47090, AT5G47690, AT5G48590, AT5G48710, AT5G49138, AT5G49555, AT5G49560, AT5G49840, AT5G50860, AT5G51900, AT5G53080, AT5G53260, AT5G53850, AT5G54870,
AT5G55060, AT5G55210, AT5G55220, AT5G55505, AT5G55508, AT5G55580, AT5G57410, AT5G57510, AT5G58210, AT5G58480, AT5G59060, AT5G59070, AT5G59770, AT5G59960, AT5G60460, AT5G60548, AT5G60700, AT5G60840, AT5G61412, AT5G61490, AT5G61865, AT5G62080, AT5G62200, AT5G62370, AT5G62650,
AT5G62930, AT5G63690, AT5G64320, AT5G64710, AT5G64730, AT5G65120, AT5G65180, AT5G65445, AT5G65560, AT5G65570, AT5G66860, AT5G67010, AT5G67020, AT5G67170, AT5G67411, AT5G67430, ATH9, ATPC2, ATRER1C1, ATS1, AtS40-3, ATSTE14B, ATVPS33, ATZW10, AUG7,
B73, BARD1, BETA-UP, BGAL14, BGLU46, BPS2, BSK1, CalS7, Cand7, CAT5, CAX2, CBSX4, CCD7, CCR1, CCS, CDC48C, CINV1, CIPK18, CIPK7, CKB1, CKX3, CKX7, CLPB3, CLPP6, COAD,
COL5, CPK16, CPNIFS, CRY3, CSLB01, CXIP4, CYP71B21, CYSB, DAU2, DEG15, DEL1, DER2.1, DHAR3, DHNAT2, DHS1, E1 ALPHA, E2F3, EC1.5, EDA8, EDA9, EIF2, EIP9, ELF7, ELF9, emb1796,
EMB2219, EMB2421, emb2737, EMB2771, EMB3143, ENO1, ENODL17, ENODL18, ENODL19, ENODL2, EPS1, ERF10, ERF11, ERF71, ERL2, EXO70G2, EXO84B, FAD5, FAS2, FBA4, Fes1C, FH4, FHIT, FKBP15-2, FLA17,
FOLT1, FRI, FTRA1, GAUT3, GCN2, GDU4, GEA6, GEK1, GGPS6, GIK, GIP1, GLDH, GLIP6, GLT1, GPP1, GRIK2, GS1, GSL1, HA5, HAG1, HBP5, HDT4, HEB1, HIT3, HKL3,
HLS1, HOS15, HP6, HRD, HSD6, HSF1, HSFB4, HSP1, HVA22K, HXK2, IAGLU, IAR4, IMD1, IMD2, IMD3, IMPL1, IMS1, IPK2a, IQD27, ISPF, JMJ14, KAT3, KDTA, KOR2, KRP2,
KRP6, LACS6, LBD11, LBD4, LCBK2, LEW3, LFR, LOH1, LPA3, LST8-1, LSU1, LSU3, LTP, LUL3, LUL4, MAA3, MAC5A, MAK10, MAP1D, MAPKKK18, MBD8, MBF1C, MCM5, MED22B, MED6,
MEE12, MEE32, MEF8, MGT4, MGT5, MIF3, MIR447a, MKK5, MRH2, MRPL11, MS5, MSH7, MYB120, NAC032, NAC070, NAGS2, NAP12, NAP7, NDL1, NDP1, NDPK2, NF-YC7, NFU2, NHL3, NPX1,
NRAMP1, NRT1.1, NTMC2T5.1, NTRA, NTRB, NTT, NUDX25, OEP6, OFP12, OGG1, ORP1A, ORS1, OTP43, OVA5, P5CS1, PAD3, PAP23, PAP9, PCFS4, PDC3, PDE312, PDE331, PDIL5-1, PDS1, PDV1,
PEP, PERK14, PEX13, PEX19-2, PEX5, PFC1, PGP1, PHB3, PHB4, PHOT2, Phox4, PIFI, PIN1, PIPK11, PLA-I{beta]2, PLDP2, PLP3b, PME2, PME3, POP1, PP2-A1, PP2-A15, PP2-B1, PP2-B10, PPa6,
PRA1.B1, PRA1.E, PRF1, PRF3, PRMT10, PRMT3, PRR7, PRS3, PSAD-1, PSAD-2, PSAH-1, PSAO, PSAT1, PSB27, PSBO2, PTP1, PUM13, PUM4, PYL13, PYL7, RAB18, RAB1C, RABA1g, RABH1c, RAD23C,
RALF23, RAP2.9, RARE1, RIN1, RLK902, ROD1, ROPGEF12, ROS3, RPA2, RPE, RS2Z32, RSW10, SAMBA, SARA1A, SDH2-2, SDP6, SECE1, SELT, SHW1, SIB1, SIGF, SK13, SK20, SK21, SKOR,
sks5, SMT1, SNRK2.1, SNRK2.4, SOS5, SQE2, SQE3, SRS2, STN8, STT3A, SULA, SUS2, SYN1, TAF11b, TAF15b, TEL2, TERT, TET12, TET13, TH1, Tic20-I, Tic20-II, TIC55-II, TIL1, TIM,
TIM44-1, TIM9, TMM, TMN1, TMN7, TOM22-V, TOM40, TPS11, TRM10, TRM25, TRXF1, TT5, U11/U12-31K, UBP17, UBP18, UCC3, UCP3, UDG4, UGE2, UMAMIT9, UPL1, VAR3, VAT1, VFB3, VPS35C,
WOX14, WRKY58, WUS, XT1, XXT4, Y14, YLMG2, ZAT7, ZFP5

Regulon: RAP26 binding targets
Family: AP2EREBP
GEO sample: GSM1925130
